FYPO:0010076
Schizosaccharomyces pombe, PomBase single-locus phenotype annotations

Identifier: FYPO:0010076

Genes whose perturbation gives this phenotype (1):
- SPOM_SPAC24B11.05 (pyrimidine 5'-nucleotidase): ifn1-R50N (amino_acid_mutation, Not assayed or wild type, Enzyme assay data) PMID:41744897
